Transcription factor: TFAP2C (transcription factor AP-2 gamma) (part 7 of 11)
Species: Homo sapiens
Database: UniBind robust binding sites
Method: ChIP-seq peaks with a well-placed motif match, within 1000 bases of a transcription start site; from most of the collection's experiments

Genes with a site, most supported first, continued:
ENSG00000269388, LINC01530, ZNF480, AC010320.3, ZNF808, AC022150.1, LOC122539214, ZNF28, ZNF468, ZNF321P, ENSG00000291131, ZNF845, ZNF761, TPM3P9, SEPTIN7P8, AC245884.1, AC245884.8, TNNI3, HSPBP1, TMEM150B, TMEM238, ISOC2, SBK2, CCDC106, ZNF304,
AC005261.2, ZNF548, ENSG00000269533, ZNF134, AC010326.3, ENSG00000270804, ZNF814, ZNF417, ENSG00000269476, ZSCAN22, LOC105372480, ZNF132, ENSG00000269473, AC012313.7, ALKAL2, MYT1L, EIPR1, ID2-AS1, AC093904.1, CYS1, ATP6V1C2, E2F6, AC009486.1, SMC6, GEN1,
LINC00954, ENSG00000223734, AC023137.1, HS1BP3, GDF7, SF3B6, DNAJC27, DNAJC27-AS1, ENSG00000289567, OTOF, SLC35F6, MAPRE3, CCDC121, GPN1, FOSL2, AC074011.1, RNA5SP89, PPP1CB, SPDYA, AC097724.1, LBH, ENSG00000289727, ATL2, AC016995.1, ENSG00000235009,
MAP4K3, TMEM178A, EML4, EML4-AS1, PLEKHH2, LINC01833, ENSG00000274547, CRIPT, PIGF, NRXN1, ENSG00000115239, PUS10, PEX13, COMMD1, RN7SL341P, ENSG00000226819, AC092431.1, LINC01816, FIGLA, VAX2, ENSG00000289327, AC073046.1, ENSG00000279181, SLC4A5, PCGF1,
TACR1, EVA1A, ENSG00000230477, AC022210.2, CD8A, ANAPC1P2, CYTOR, ENSG00000233850, PROM2, FAHD2A, ENSG00000291176, LOC105373496, CNNM4, ANKRD23, ENSG00000270252, ZAP70, AC092675.1, MRPL30, ENSG00000289167, IL36R, SLC67A2, TMEM182, ENSG00000233639, NCK2, ENSG00000227842,
CHCHD5, PAX8, ACTR3, AC110769.2, ACTR3-AS1, DDX18, CNTNAP5, CNTNAP5-DT, GYPC, AC012508.1, LOC105373604, AC012508.2, AC110926.2, NIFKP9, MIR4783, AC012451.1, KLF2P2, FAR2P2, KLF2P4, MIR663B, RN7SKP103, NCKAP5-AS2, MIR3679, NXPH2, RRN3P4,
ENSG00000232606, ENSG00000287115, MMADHC, MMADHC-DT, STAM2, AC079790.2, ENSG00000213189, MIR4785, IFIH1, SLC38A11, ENSG00000214369, ENSG00000288958, ENSG00000232788, MAP3K20, RPSAP24, LINC01305, ATP5MC3, HOXD11, HOXD10, ENSG00000226363, ITGA4, FRZB, NCKAP1, OSGEPL1, OSGEPL1-AS1,
AC005540.1, PCGEM1, ANKRD44, ENSG00000225979, MOB4, ENSG00000277502, CMKLR2, ADAM23, AC008269.1, LOC100533727, KANSL1L, AC006994.2, LANCL1, ENSG00000233143, AC021016.3, USP37, CNOT9, LINC01494, CFAP65, GLB1L, TUBA4A, PTPRN, SLC4A3, PAX3, RNU6-619P,
MOGAT1, DOCK10, RHBDD1, ENSG00000290086, DNER, CAB39, GPR55, AC009407.1, PSMD1, ALPP, NEU2, GBX2-AS1, AC012076.1, KLHL30, ERFE, AC093802.2, ENSG00000274977, AGXT, CROCC2, SOX12, SCRT2, ENSG00000270299, ENSG00000256566, NOP56, MIR1292,
HSPA12B, CDS2, TMX4, ENSG00000229766, PLCB1-IT1, AL050403.2, AL049794.2, ENSG00000232675, KIZ, LINC03125, VSX1, DUSP15, TSPY26P, KIF3B, ENSG00000287850, ACTL10, TGIF2-RAB5IF, KIAA1755, MAFB, SNHG35, ENSG00000237555, IFT52, Z98752.4, HNF4A, R3HDML-AS1,
AL118522.1, WFDC5, CD40, EYA2, ZMYND8, ENSG00000289848, AL121888.2, AL137078.1, CSE1L, CSE1L-DT, ENSG00000283529, ENSG00000290421, RNU6-919P, AL161937.1, LINC01275, DPM1, MOCS3, AL109955.2, EDN3, PPP1R3D, GATA5, ENSG00000223669, ENSG00000225978, HAR1B, ENSG00000274915,
AL096828.2, ENSG00000273047, SLC2A4RG, MIR647, SAMD10, SOX18, AL355803.1, LOC105377134, NRIP1, APP, AP001596.1, MIS18A, EVA1C, ENSG00000279690, DONSON, CRYZL1, SLC5A3, MRPS6, ENSG00000272657, AP000317.1, CLDN14-AS1, ENSG00000289221, SIM2, AP001432.1, ERG,
ETS2, GET1-SH3BGR, MIR3197, MX1, RIPK4, ENSG00000289513, UMODL1, AP001046.1, LINC01679, AIRE, AP001062.1, BX322557.1, FRG1FP, BID, CLTCL1, HIRA, UFD1-AS1, C22orf39, RNY1P9, MED15, ENSG00000285314, BCRP2, MIR130B, YPEL1, ENSG00000224086,
IGLV10-54, ENSG00000227755, C22orf15, TTC28, KREMEN1, RHBDD3, EWSR1, NIPSNAP1, AC003681.1, CASTOR1, RNF215, ENSG00000225774, PES1, MORC2-AS1, ENSG00000285404, YWHAH-AS1, ENSG00000230866, Z82244.1, MCM5, TXN2, EIF3D, CSF2RB, C1QTNF6, PDXP-DT, MIR658,
POLR2F-AS1, TOMM22, ENSG00000228274, LOC124905119, TOB2, CSDC2, LOC105373044, DESI1, XRCC6, TNFRSF13C, SEPTIN3, WBP2NL, NAGA, Z99716.2, Z93241.1, RNU12, SULT4A1, PNPLA3, LINC01656, ARHGAP8, MIR1249, LOC107985535, LINC02925, CERK, TRCR1,
MIR3667, AL022328.1, ENSG00000288871, SBF1, MIOX, SCO2, KLHDC7B, ENSG00000227110, IL17RC, ENSG00000288550, GHRL, ENSG00000287964, VGLL4, SNORA7A, RNA5SP124, RBSN, ENSG00000289750, CAPN7, SATB1, C11orf98P3, RPL15, EOMES, RBMS3-AS3, CMTM8, AC097639.1,
CMTM6, POLE4P1, ARPP21, VILL, ACVR2B-AS1, ENSG00000215034, MRPS31P1, ENSG00000186448, ENSG00000233509, LZTFL1, AC099782.2, ENSG00000288703, CCR3, AC104304.3, TMIE, KLHL18, CDC25A, USP19, NICN1, ENSG00000283189, MST1R, AC105935.1, TMEM115, AC096920.1, ENSG00000235278,
GLYCTK, GNL3, PBRM1, CACNA2D3, AC121764.1, ERC2, APPL1, HESX1, ENSG00000174840, FAM107A, RNU2-10P, LINC00877, AC134508.2, AC134508.1, PDZRN3-AS1, FAM86DP, LINC02018, ROBO2, CADM2, VGLL3, NSUN3, DHFR2, ARL6, RIOX2, AC026100.1,
NIT2, SIDT1, AC092468.1, ADPRH, ENSG00000272967, CFAP91, ENSG00000285585, GSK3B, HGD, PARP14, SLC12A8, ZNF148, ENSG00000289324, ENSG00000241439, LOC124909425, SLC41A3-AS1, JMJD4P1, COL6A6, ASTE1, NEK11, MRPL3, LOC105374114, SRPRB, AC080128.2, SLCO2A1,
ENSG00000243832, ENSG00000214289, KY, SLC35G2, COPB2, COPB2-DT, AC117383.1, ENSG00000240216, COMMD2, ENSG00000244541, LINC00881, ENSG00000289409, VEPH1, LXN, RARRES1, LOC100287290, SPTSSB, SLITRK3, ZBBX, ENSG00000206120, LRRC34, LRRIQ4, ECT2, ZMAT3, TTC14,
TTC14-DT, KLHL6-AS1, VWA5B2, FAM131A, TRA2B, ENSG00000197099, RTP1, ENSG00000224187, IL1RAP, AC046143.2, XXYLT1-AS1, DRC9, LMLN, ENSG00000250238, DGKQ, FGFR3, ENSG00000249522, OTOP1, EVC, MRFAP1L2, LINC02482, ENSG00000279859, TRMT44, RAF1P1, RIDAP2,
LINC01097, ENSG00000250634, SEPSECS, ENSG00000281501, ENSG00000276507, ENSG00000251182, GUF1, TXK, USP46-DT, PDGFRA, ENSG00000244422, NOA1, CXCL1, AREG, USO1, NAAA, MRPL1, PAQR3, ENSG00000249307, ENOPH1, HNRNPDL, SCD5, SEC31A, LIN54, HELQ,
MRPS18C, SLC10A6, ENSG00000289034, CCSER1, UNC5C, ENSG00000271474, ENSG00000214559, MIR3684, SLC9B1, CYP2U1, LEF1, LEF1-AS1, EGF, ENSG00000288685, AC106892.1, SYNPO2, GTF2IP12, ENSG00000291203, ENSG00000250344, BBS12, ENSG00000224786, FGF2, AC112236.2, AC097658.3, GUSBP5,
TMEM184C, ENSG00000251298, RPS3A, AC093599.1, RNF175, MAP9, GUCY1B1, GASK1B-AS1, TMA16, DDX60L, GPM6A, LINC02436, CCDC127, ENSG00000260774, NKD2, ENSG00000291055, IRX1, RN7SKP73, ADAMTS16, ADAMTS16-DT, UBE2QL1, TENT4A, LINC02226, MIR4458HG, AC091965.1,
ENSG00000250106, DNAH5, TARS1, ENSG00000249572, ENSG00000290548, ENSG00000248587, MIR3650, RICTOR, ENSG00000289196, TTC33, ENSG00000177738, C5orf34, AC114956.1, EMB, PARP8, AC008808.1, LINC02106, ITGA2-AS1, FST, ARL15, SHISAL2B, ENSG00000269961, ENSG00000248884, MAP1B, LOC340090,
ENSG00000271714, GCNT4, SV2C, PDE8B, ENSG00000248909, DMGDH, BHMT2, SERINC5, ENSG00000288741, FAM151B, RASGRF2, ENSG00000251450, CCNH, ENSG00000285190, ENSG00000289008, RIOK2, AC008883.3, ST8SIA4, ENSG00000289912, SRP19, DCP2, COMMD10, ENSG00000271918, HSD17B4, LOX,
SNCAIP, ENSG00000272139, SNCAIP-AS3, SNX2, MEGF10, MEGF10-DT, FBN2, ENSG00000249421, ENSG00000279584, HSPA4, AC113410.4, SMAD5, ENSG00000275646, BRD8, KIF20A, ENSG00000289267, AC008667.3, AC008667.4, AC008438.2, DND1, ENSG00000288892, PCDHGA10, PCDHGC3, PCDH12, KCTD16,
LARS1, STK32A, ENSG00000250343, DPYSL3, ENSG00000288774, FBXO38, CAMK2A, SYNPO, ATOX1, FAXDC2, AC010476.2, HAVCR2, MED7, C5orf52, ENSG00000253798, ENSG00000290601, EBF1, ENSG00000249738, C1QTNF2, CCNG1, ENSG00000254186, ENSG00000253660, RARS1, SPDL1, INSYN2B,
ENSG00000253348, NPM1, FBXW11, ENSG00000288799, STC2, CPEB4, TMED9, B4GALT7, NHP2, ENSG00000289726, HNRNPAB, ZNF354C, ADAMTS2, ENSG00000290043, SQSTM1, TRIM7, AC008443.4, RNA5SP202, CDYL-AS1, ENSG00000238221, DSP, EEF1E1, LOC105374910, ENSG00000265818, PAK1IP1,
C6orf52, SYCP2L, LINC02530, ENSG00000145979, ENSG00000289257, ENSG00000237786, CDKAL1, LINC02828, HFE, ENSG00000291336, H2AC6, H2AC7, ENSG00000282988, H3C8, H2AC10P, H2BC10, ENSG00000290789, H3C12, ZKSCAN3, ZSCAN12, ENSG00000286819, Z98745.2, ENSG00000235559, ZFP57, HLA-F-AS1,
ENSG00000273340, ENSG00000176998, HLA-V, HLA-G, HCG4P8, HLA-L, RPP21, TUBB, PRRC2A, ENSG00000289375, LY6G5C, GPSM3, UQCC2, BLTP3A, TCP11, SCUBE3, MAPK13, TBC1D22B, TMEM217, TMEM217B, ENSG00000204110, BTBD9, KIF6, TREML1, ENSG00000290034,
FOXP4, BYSL, MED20, ENSG00000288721, TAF8, MRPS10, ENSG00000287055, AL109615.4, ENSG00000286417, RCAN2-DT, TDRD6, TDRD6-AS1, GSTA5, RAB23, COL19A1, COL9A1, CYB5R4, ENSG00000215477, SLC35A1, ORC3, RARS2, PNRC1-DT, SRSF12, LYRM2, MDN1,
BACH2, ENSG00000260271, MAP3K7, FUT9-DT, POPDC1, POPDC1-AS1, RTN4IP1, QRSL1, SOBP, SCML4, ENSG00000224987, MTHFD2P3, SNORA73, ENSG00000287044, CCDC162P, GTF3C6, LINC02518, ASF1A, FAM184A, TPD52L1, HEY2-AS1, ARHGAP18, L3MBTL3, TMEM200A, RPS12,
EYA4, PEX7, AIG1, ENSG00000229017, HYMAI, STXBP5, SAMD5, KATNA1, LRP11-AS1, RAET1G, AL357075.3, LOC100421330, LINC02901, IGF2R, AGPAT4, ENSG00000270419, QKI, AL627443.3, TBXT, LNCDAT, SFT2D1, LOC100289495, ENSG00000291286, ENSG00000289838, AFDN,
AL354892.1, LOC442497, UNCX, NUDT1, MRM2, ENSG00000286192, FOXK1, MMD2, ENSG00000290091, MIR589, RNF216, KDELR2, INTS15, ZNF316, ZNF12, SNX13, ENSG00000279048, MALSU1, GSDME, SNX10, HOXA1, ENSG00000276528, ENSG00000276771, ENSG00000278020, ENSG00000276609,
AC004080.17, EVX1, EVX1-AS, JAZF1, ENSG00000227014, ENSG00000281039, ENSG00000290103, AQP1, PDE1C, DPY19L2P1, HERPUD2, HERPUD2-AS1, SFRP4, ENSG00000231916, MPLKIP, SUGCT, COA1, RAMP3, SEPTIN7P2, ENSG00000291208, FIGNL1, ENSG00000290114, DDC, ENSG00000288525, LANCL2,
SUMF2, LOC650226, BNIP3P11, ZNF138, ENSG00000275833, ENSG00000179342, TYW1, ENSG00000242073, POM121C, AC003988.1, ABCB1, AC002456.1, AC079760.1, MTERF1, LOC112267986, GNG11, SEM1, DLX6, LMTK2, PDAP1, BUD31, ATP5MF, ATP5MF-PTCD1, ZNF655, ENSG00000272647,
PMS2P1, ENSG00000272752, ACTL6B, MUC3A, AZGP1P2, NAPEPLD, DNAJC2, ENSG00000242154, SLC26A4, ENSG00000233705, MDFIC, AC002465.2, CTTNBP2, PAX4, RNU7-54P, ATP6V1F, FLNC-AS1, AC011005.4, SMKR1, MESTIT1, ENSG00000274500, PODXL, EXOC4, AKR1B1, MRPS33,
ENSG00000231840, CASP2, CNTNAP2, AC093458.1, ENSG00000279536, FASTK, LOC105375594, EN2, AC008060.2, RBM33, RBM33-DT, AC009403.2, ENSG00000288985, LOC401442, CLN8, ENSG00000253853, AC018398.1, AF287957.1, GS1-24F4.2, XKR5, FAM86B3P, RP1L1, FAM167A-AS1, AF131216.5, ENSG00000284610,
ENSG00000290829, ENSG00000284724, PCM1, LPL, GFRA2, NPM2, SLC25A37, PPP2R2A, FBXO16, ASH2L, PLPP5, ENSG00000239218, AC009630.4, ENSG00000253330, UBE2V2, SNAI2, ENSG00000288761, ENSG00000274310, CHCHD7, PLAG1, RAB2A, AC022182.1, MIR124-2HG, MIR124-2, C8orf34,
SLCO5A1, ENSG00000247570, MSC, MSC-AS1, TRPA1, KCNB2, ENSG00000254105, UBE2W, ENSG00000258677, ENSG00000286113, TMEM70, STMN2, LOC124902076, MRPS28, ENSG00000276418, C8orf88, TMEM67, INTS8, TSPYL5, MTDH, AP002982.2, RGS22, SNX31, AP001208.1, GRHL2,
ENSG00000250684, BAALC, ENSG00000236939, TRPS1, RNA5SP276, RAD21, RAD21-AS1, MIR3610, TBC1D31, LINC00964, CCAT2, MYC, ENSG00000278324, KCNQ3, PHF20L1, NDRG1, KHDRBS3, ASTILCS, LOC124902031, ENSG00000289477, THEM6, LNCOC1, LY6S, GPIHBP1, NAPRT,
ENSG00000279605, OPLAH, MIR6893, KIFC2, RECQL4, LRRC14, AF186192.3, DOCK8-AS1, DMRT2, AL353614.1, PUM3, ENSG00000289552, PLGRKT, AL161443.1, PTPRD-DT, IFT74, PLAA, SUGT1P1, UBAP1, DNAI1, FAM219A, ENHO, PHF24, FANCG, RECK,
MAMDC2, ENSG00000289159, GNA14, KIF27, SLC28A3, ENSG00000279154, SEMA4D, ENSG00000285907, GADD45G, BX470209.1, SYK, NFIL3, CENPP, NOL8, MIR548AU, ZNF367, FOXE1, ANKS6, ENSG00000277465, PLPPR1, MRPL50, ALDOB, ENSG00000233727, LRRC37A5P, RNF183,
ENSG00000227482, AKNA, CDK5RAP2, AL513122.2, PTGS1, PDCL, NR6A1, LMX1B-DT, ZBTB43, AL162586.2, ST6GALNAC6, ST6GALNAC6-1, GLE1, DYNC2I2, PHYHD1, ENSG00000288956, RN7SL665P, LOC128092248, QRFP, ENSG00000236658, ENSG00000291303, AL445645.1, AK8, SPACA9, GBGT1,
ENSG00000285245, MED22, RPL7A, PAEP, LOC102723971, CCDC187, DKFZP434A062, DIPK1B, SNORA17B, ENSG00000274356, LCN6, MIR6722, MIR4292, ENSG00000198454, LINC02908, ENSG00000236394, TMEM203, NDOR1, NELFB, BX255925.1, PLCXD1, CD99P1, MIR6089, LINC03112, FAM9C,
OFD1, TRAPPC2, MOSPD2, FANCB, CLTRN, ENSG00000285602, CA5BP1, SCML1, CFAP47, AL592164.2, ENSG00000213997, ARAF, ENSG00000289890, SYN1, TIMM17B, ENSG00000288053, ENSG00000279422, DGKK, TSR2, MAGED2, ENSG00000275387, SPIN3, AL034397.2, AL158141.1, CITED1,
XIST, ENSG00000278039, TAF9B, ARMCX1, AL035427.1, AL035427.2, BEX4, TCEAL4, RAB9B, TBC1D8B, MID2, TEX13B, PSMD10, ATG4A, LONRF3, OCRL, AIFM1, AL139234.1, LINC01201, IGSF1, MIR106AHG, MAP7D3, GPR50, ENSG00000242520, ZFP92,
TREX2, BGN, DUSP9, ENSG00000232725, IRAK1, MIR718, EEF1A1P31, SPRY3, TMLHE, MTND2P28, MTND1P23, ENSG00000225880, LINC01128, ENSG00000230021, AGRN, MIR429, MIR6726, MRPL20, ENSG00000225905, MMP23B, ENSG00000290854, ENSG00000269896, PEX10, MMEL1, MMEL1-AS1,
ENSG00000279839, LRRC47, AJAP1, Z98259.1, MIR4252, ENSG00000270330, SLC45A1, ENSG00000289914, CASZ1, C1orf167, RNU5E-4P, KIAA2013, TNFRSF1B, MIR7846, LRRC38, LOC107984918, ENSG00000224321, TBC1D3P6, FAM131C, BX284668.6, ENSG00000290122, RCC2-AS1, IFFO2, AKR7A3, LOC117779438,
MUL1, FAM43B, MIR6084, ENSG00000236936, ECE1-AS1, ENSG00000285794, EPHA8, EPHB2, LUZP1, PITHD1, MYOM3, ENSG00000229162, AL445471.2, TMEM50A, EXTL1, ZNF683, TENT5B, SLC9A1, PPP1R8, ENSG00000286433, ENSG00000229388, AL360012.1, RNU11, LAPTM5, SERINC2,
HCRTR1, CCDC28B, ENSG00000290045, ENSG00000254553, ZBTB8B, ENSG00000278966, MIR3605, SFPQ, ZMYM4, TFAP2E, GNL2, AL513220.1, INPP5B, UTP11, AL354702.2, AL035404.2, PPIE, BMP8B, LOC101929536, ENSG00000227538, C1orf210, PTPRF, RNA5SP47, EIF2B3, ENSG00000227857,
P3R3URF, P3R3URF-PIK3R3, TMEM275, CYP4X1, AL391844.1, ELAVL4, MIR4421, GPX7, RNU7-95P, CDCP2, ENSG00000283445, L1TD1, KANK4, ENSG00000270549, AL357078.2, ENSG00000238139, LRRC7, LRRC40, LINC01788, RABGGTB, ADGRL2, AL157944.1, MIR4423, RN7SL653P, C1orf146,
ARHGAP29-AS1, ENSG00000280040, FRRS1, TRMT13, SASS6, SLC30A7, OLFM3, VAV3-AS1, TAF13, MYBPHL, GNAI3, ENSG00000290117, AL158847.1, GSTM3, SLC6A17, LRIF1, AL360270.3, ENSG00000224167, RPS15P1, LOC112268234, MAB21L3, AL136376.1, ENSG00000228453, WARS2, WARS2-AS1,
REG4, NOTCH2, EMBP1, AL592494.2, RNVU1-23, ENSG00000291242, RNU1-151P, PIP5K1A, RN7SL444P, PSMB4, LCEP1, S100A8, S100A3, S100A14, INTS3, CRTC2, MIR5698, MIR190B, GBA1, DAP3, YY1AP1, SSR2, PAQR6, GLMP, BCAN-AS2,
SH2D2A, PIGM, CASQ1, FCGR2A, ATF6, ATF6-DT, NOS1AP, LMX1A, LRRC52-AS1, ILDR2, FIRRM, METTL18, ENSG00000288139, FMO1, ANKRD45, ENSG00000285777, ENSG00000230777, CRYZL2P, AL137796.1, ENSG00000289432, ENSG00000289589, IER5, ZNF648, AL355482.2, RNASEL,
ENSG00000289099, ENSG00000290066, LINC01036, ASPM, KIF14, AC103925.1, TIMM17A, ENSG00000228288, AC098934.4, ENSG00000224671, ENSG00000288925, KISS1, AL592114.3, CNTN2, RNU2-19P, SLC45A3, RAB29, AC119673.1, ENSG00000285417, AVPR1B, AVPR1B-DT, IKBKE, MAPKAPK2, IL10, IL20,
ENSG00000237074, ENSG00000225712, ENSG00000203706, LOC124904503, SNX25P1, AL356310.1, ANGEL2, RPS6KC1, ENSG00000228536, LINC02817, ENSG00000227925, LINC02257, ENSG00000229399, RN7SKP49, ENSG00000236773, LEFTY2, ZNF678, MIR5008, MRPL55, OBSCN, LOC101927401, TRIM17, RNF187, ENSG00000279306, LOC124904546,
LOC124904553, COA6, COA6-AS1, AL161640.1, LINC01348, AL732292.2, ACTN2, YWHAQP9, ENSG00000234872, RGS7, LOC124904601, EXO1, ENSG00000288723, BECN2, SDCCAG8, CEP170, LINC02774, CATSPERE, AL451007.2, C1orf202, SMYD3-AS1, ENSG00000286747, OR14A16, ENSG00000226191, ENSG00000289367,
DDX20P1, ENSG00000229672, ENSG00000242147, FAM171A1, ENSG00000236894, ANKRD26, RAB18, MKX, ODAD2, AL390866.1, SVIL-AS1, LOC105376473, MTPAP, RN7SL241P, LOC105376479, ENSG00000286694, ZNF485, CAP1P2, AL137026.1, ENSG00000277288, ENSG00000231906, AL138760.1, SLC18A3, PRKG1, BICC1,
FAM13C, SLC16A9, ENSG00000254271, LOC107984236, LRRTM3, ENSG00000289325, MYPN, PBLD, PALD1, LOC105378353, LOC105378355, C10orf105, ENSG00000289592, NUDT13, SEC24C, LOC124902453, LRMDA, AC010997.2, ENSG00000225652, KCNMA1, AL391421.1, DLG5, ENSG00000233871, AC010163.1, ZMIZ1,
DYDC2, DYDC1, GRID1, LOC124902473, ADIRF, ANKRD22, RPP30, FGFBP3, CYP26C1, ENSG00000226425, ALDH18A1, MORN4, SFRP5, MIR1287, SEC31B, MRPL43, TWNK, KAZALD1-DT, LBX1, ENSG00000213277, INA, AL121929.1, LINC02620, LOC105378482, ZDHHC6,
VTI1A, MIR4295, PLEKHS1, CCDC186, MIR2110, AFAP1L2, ATRNL1, ENSG00000234569, RPS8P4, RNU6-728P, C10orf120, GPR26, ENSG00000213170, LINC02870, ENSG00000224758, MIR202HG, MIR202, AL360181.1, IFITM2, ANO9, PHRF1, DRD4, TMEM80, AP006621.4, GATD1-DT,
PIDD1, MUC6, MUC5AC, MUC5B, KRTAP5-AS1, AC068580.5, SYT8, MIR4686, ASCL2, TSPAN32, ENSG00000274740, CDKN1C, XNDC1CP, TRIM6, TRIM6-TRIM34, LOC283299, NRIP3, NRIP3-DT, KC877392.1, AC009869.1, MIR6073, SNORD14B, SNORD14A, RPS13, KCNC1,
MRGPRX3, ENSG00000254966, ENSG00000255270, NAV2-AS4, AC090707.2, ENSG00000171714, ENSG00000255193, ENSG00000273677, QSER1, ELF5, COMMD9, IFTAP, RAG2, AC010768.2, RPL34P22, LOC105376650, SYT13, AC018716.2, CREB3L1, MIR5582, MIR6745, MIR3161, ENSG00000254518, SEPTIN7P11, AP000781.1,
SLC43A3, TIMM10, CTNND1, FAM111B, LOC105369329, RPLP0P2, RPS2P37, INCENP, AP002793.1, SCGB2A2, SCGB1A1, TAF6L, AP001160.2, RNU2-2, PLAAT4, RNU6-1306P, MIR1237, AP003774.1, MAJIN, ENSG00000270775, FRMD8, ENSG00000290057, ENSG00000278050, ENSG00000275948, AP000769.6,
TALAM1, YIF1A, ENSG00000289560, MRPL11, MIR3163, AP003419.2, AP003419.3, CABP4, MRGPRF-AS1, SMIM38, LOC338694, LINC01488, KRTAP5-14P, ENSG00000284625, RNF121, AP002761.2, ENSG00000256347, AP001972.4, ENSG00000255136, ARRB1, RPS3, SNORD15A, KLHL35, SERPINH1, AP001922.2,
MOGAT2, AP000785.1, AP003119.1, PAK1, KCTD14, ALG8, MIR4300HG, ANKRD42, ANKRD42-DT, AP003128.1, ENSG00000254699, ME3, TMEM135, CHORDC1, ENSG00000280367, MTNR1B, ENSG00000233737, ENSG00000270868, PDGFD, SLN, POU2AF3, ALG9, TEX12, ZBTB16, AP002755.1,
ENSG00000246100, SIK3, AP000936.1, PAFAH1B2, ENSG00000254678, ENSG00000279586, FXYD6-AS1, FXYD6-FXYD2, TTC36, ARCN1, RNF26, LOC101929227, BLID, ENSG00000290080, VSIG2, AP001007.2, TIRAP, KCNJ5, ST14, ENSG00000238262, OPCML, ITFG2, ENSG00000258325, ENSG00000256969, FERRY3,
RAD51AP1, ENSG00000272921, KCNA6, KCNA1, AC005906.2, AC006063.4, TNFRSF1A, COPS7A, AC125494.3, ENSG00000288814, ENO2, C1RL, C1RL-AS1, CLEC4C, FOXJ2, LINC00937, ENSG00000284673, LINC02617, SLC25A39P2, YBX3, BORCS5, LOH12CR2, RPL19P17, HEBP1, RN7SKP134,
AC007655.1, MGP, ENSG00000256627, PYROXD1, ABCC9, ENSG00000255627, AC084819.1, INTS13, FGFR1OP2, ENSG00000288971, TSPAN11, ETFBKMT, ENSG00000276058, SYT10, ALG10B, REDIC1, CNTN1, ENSG00000257114, ENSG00000273015, LOC124902923, ENDOU, AC004466.2, AC121338.1, SENP1, ENSG00000269514,
WNT1, AQP5, GPD1, TMT1A, ANKRD33, KRT7-AS, KRT87P, EIF4B, ENSG00000257808, MYG1-AS1, NPFF, HOXC12, HOXC11, HOXC6, HOXC5, ENSG00000250654, AC027287.2, ITGA7, RDH5, IL23A, MIR1228, STAC3, MIR616, TSPAN31, AC025576.2,
RASSF3-AS1, AC026124.2, ENSG00000255866, HELB, AC078777.1, ENSG00000251301, MIR3913-1, MIR3913-2, TBC1D15, TPH2, ENSG00000257364, KCNC2, AC079030.1, SYT1, ALX1, AC090016.1, NUDT4, ENSG00000257252, ENSG00000257847, MIR492, NDUFA12, LTA4H, RNU4-41P, ACTR6, SLC5A8,
LINC00485, C12orf42, TDG, ENSG00000288744, CKAP4, MTERF2, ENSG00000257129, CMKLR1, ALKBH2, FAM222A-AS1, IFT81, ARPC3, VPS29, RAD9B, ENSG00000278993, LINC01404, RPL6, OAS3, RASAL1, AC089999.1, TBX3-AS1, AC078880.4, MED13L, MAP1LC3B2, NOS1,
RFC5, AC004263.1, TRIAP1, GATC, COQ5, OASL, P2RX7, ENSG00000286586, HCAR1, AC145423.3, TCTN2, AC068790.4, AC068790.9, ENSG00000279527, ENSG00000280097, ENSG00000249345, AC068787.4, MIR6763, TPTE2, ENSG00000215572, ENSG00000289235, ENSG00000235438, LINC00540, MIR2276, RPL34P27,
SLC46A3, AL354674.1, TEX26, TEX26-AS2, N4BP2L2, KL, LINC02343, SOHLH2, AL162713.1, SERP2, ZC3H13, CPB2-AS1, NUDT15, ITM2B, AL137060.3, ENSG00000186047, GUCY1B2, RNU6-65P, ENSG00000279677, CKAP2, CKAP2-DT, LINC00458, MIR1297, PCDH17, LINC00393,
LMO7-AS1, LOC780529, AL162493.1, TGDS, HS6ST3, OXGR1, SLC15A1, ENSG00000203441, ERCC5, ARGLU1, ENSG00000272274, AL161431.1, IRS2, COL4A2-AS1, ARHGEF7-AS2, SOX1-OT, GAS6, GAS6-DT, AL355075.3, RNASE9, AL161668.1, TRAV38-1, ABHD4, AC243965.2, CEBPE,
LTB4R2, BNIP3P1, DTD2, ENSG00000203546, RNU6-8, AL161851.2, SRP54, ENSG00000258704, RALGAPA1, NKX2-1, ENSG00000253563, AL392023.1, CLEC14A, LOC112268136, GEMIN2, TRAPPC6B, PNN, PNN-AS1, LRFN5, ENSG00000259155, RN7SL3, ENSG00000270788, ENSG00000289531, TRIM9, NID2,
AL138995.1, OTX2-AS1, CCDC175, PCNX4, PCNX4-DT, SNAPC1, SYT16, KCNH5, WDR89, LOC105370532, ENSG00000258411, FNTB, ENSG00000258759, SLC39A9, ERH, CCDC177, SMOC1, AC004817.3, AC004828.2, AL392024.1, ACOT6, MIR4709, PGF, ENSG00000258740, IFT43,
ESRRB, ENSG00000289347, LINC02288, LINC02289, ENSG00000283627, FOXN3-AS2, AL161662.1, LINC02321, ENSG00000279286, FBLN5, ATXN3, AL133240.1, CHGA, LYSET, MOAP1, ENSG00000259066, BTBD7, SERPINA5, ENSG00000235785, HHIPL1, AL163974.1, LOC124903387, ENSG00000259088, AL137779.1, ENSG00000259161,
LBHD2, TRMT61A, ENSG00000260285, AL049840.5, AL132712.2, PLD4, IGHV4-55, IGHV4-80, MKRN3, ENTREP2, AC022613.2, FAN1, RYR3, RYR3-DT, AVEN, EMC7, PGBD4, GJD2, GJD2-DT, BMF, LOC105376713, MGA, LOC105370792, TMEM87A, GANC,
UBR1, COXFA4L3, AC090527.3, LOC105370802, GALK2, ENSG00000244879, RPL32P30, MIR4713HG, TIPE3, TMOD2, AC026770.1, ENSG00000259712, PYGO1, ENSG00000285805, TEX9, POLR2M, ENSG00000259285, ENSG00000291020, HERC1, MIR422A, PCLAF, ENSG00000259316, SLC51B, IGDCC4, DPP8,
AAGAB, IQCH, GLCE, THSD4, CT62, AC100827.4, LOC124903523, CCDC33-AS1, ENSG00000260103, AC012435.3, RPP25, CSPG4, CIMAP1C, HMG20A, ENSG00000290667, CRABP1, RASGRF1-AS1, ENSG00000259229, SNHG21, AC105339.6, HOMER2, TM6SF1, UBE2Q2P1, LINC00933, SEC11A,
AC021739.2, AGBL1-AS1, LINC00052, NTRK3, AEN, RNU7-195P, IDH2, ENSG00000259685, TTLL13, ENSG00000261147, SV2B, AC127520.1, AC123784.1, AC012409.4, LINC02251, LINC02351, AC118658.1, AC015712.1, GCAWKR, AC090907.3, LINC02348, ENSG00000226942, MPG, HBQ1, NHLRC4,
AC009041.1, SSTR5, C1QTNF8, TMEM204, SNORA10, MIR1225, CASKIN1, PDPK1, ZG16B, FLYWCH1-AS1, GREP1, AC004233.1, RNU1-22P, AJ003147.1, AC025283.2, ZNF597, AC006111.2, ENSG00000280063, DNAJA3, ENSG00000140650, TMEM186, LITAFD, USP7-AS1, AC012178.1, ENSG00000261617,
AC027277.2, ENSG00000280153, PRM3, SNN, BFAR, ENSG00000290391, MPV17L, ENSG00000261130, BMERB1, MARF1, MIR484, ENSG00000279410, ENSG00000259929, THUMPD1, RRN3P1, MOSMO, AC092119.3, AC133552.5, HS3ST4, AC109449.1, IL21R, SULT1A1, ENSG00000288656, ENSG00000289755, ENSG00000289756,
ENSG00000291188, ENSG00000289080, AC009093.6, TLCD3B, ENSG00000273724, AC116348.3, RNU6-416P, ENSG00000260899, TMEM265, BCL7C, AC135048.2, PRSS36, AC074050.4, AC092325.1, RNA5SP407, RNA5SP406, RNA5SP408, RNA5SP409, RNA5SP413, RNA5SP414, ENSG00000260909, ENSG00000260782, LINC02179, BRD7, AC007493.2,
LOC124903770, AC009166.1, TOX3, MPHOSPH10P1, ENSG00000261804, ENSG00000245694, SLC6A2, AC026461.3, ENSG00000260549, ENSG00000291105, MT1JP, MT1F, MT1G, ENSG00000288753, SLC38A7, ENSG00000278893, BEAN1, CA7, CES3, LRRC36, KCTD19, ENSG00000262141, CTRL, ENSG00000261884, AC020978.6,
ENSG00000279621, AC020978.4, SLC7A6OS, PRMT7, SMPD3, AC099521.3, LOC100420066, NOB1, ENSG00000260537, DDX19A, DDX19A-DT, ENSG00000260156, ENSG00000262140, PMFBP1, ENSG00000240338, ADAT1, LOC105371354, LOC101928230, AC092142.2, OSGIN1, ENSG00000260410, AC092377.1, FOXL1, ENSG00000243705, LOC124903750,
AC010536.3, AC138512.1, SNAI3, ENSG00000256982, CPNE7, VPS9D1-AS1, TRARG1, TLCD2, MIR132, SPATA22, TRPV3, P2RX5, MYBBP1A, GGT6, SMTNL2, PSMB6, CHRNE, ENO3, ENSG00000215067, RNASEK, ASGR1, GABARAP, CLDN7, SPEM1, TMEM88,
TRAPPC1, GUCY2D, ENSG00000279174, ALOXE3, HES7, MIR4521, RNF222, AC015908.4, SHISA6, MIR1269B, ENSG00000280168, HS3ST3B1, MGC12916, AC005703.4, ENSG00000251537, AC005324.5, AC093484.2, MPRIP, AC104024.4, ENSG00000225442, AC020558.2, EVPLL, SLC5A10, LOC105371574, AC004448.1,
CCDC144CP, AC087393.2, DHRS7B, LINC02693, LGALS9, NLK, FOXN1, ALDOC, SEZ6, ENSG00000263370, AC104984.1, AC011840.2, AC138207.1, ENSG00000266865, LOC107984974, EVI2B, ENSG00000264300, RHOT1, LNCMB1, AC026620.1, C17orf75, SLFN11, SLFN12L, AP2B1, PIGW,
MYO19, AATF, AC243571.2, DDX52, NPEPPSP1, MRPL45, AC006441.3, PPP1R1B, PGAP3, RAPGEFL1, ENSG00000278918, KRT23, KRT9, KRT17, ZNF385C, HSPB9, AC099811.5, CNTNAP1, CNTD1, COA3, RND2, RNU2-4P, ARL4D, SOST, LSM12,
AC015936.2, ARL17B, GOSR2, ENSG00000261886, ENSG00000262633, OSBPL7, SNX11, HOXB6, HOXB8, MIR3185, HOXB13, TTLL6, ENSG00000253102, ENSG00000290053, COX11, STXBP4, RNU6-1158P, ENSG00000279555, MKS1, LPO, LOC105371841, MIR4736, RNU1-108P, MIR454, AC091271.1,
RNU6-450P, ENSG00000239809, METTL2A, AC005828.4, TCAM1P, SNORD104, SNHG25, SNORA50C, ENSG00000281311, POLG2, PLEKHM1P1, ENSG00000266155, ENSG00000272346, ENSG00000280299, ENSG00000264630, PITPNC1, LOC124904047, ENSG00000279917, AC005495.2, ENSG00000267184, KCNJ2, KCNJ2-AS1, SOX9-AS1, ENSG00000234721, LINC02074,
DNAI2, KIF19, AC064805.1, WBP2, AC087289.5, SRP68, ZACN, SNORD1B, AC015802.1, LOC122455342, RNY4P36, RNU4-47P, SEPTIN9-DT, ENSG00000267624, RBFOX3, AC233701.1, LINC01979, AC100791.3, MIR1268B, NPTX1, MIR657, MIR3065, MIR338, AC027601.4, BAHCC1,
AC110285.4, AC139149.1, AC145207.2, AC145207.1, AC145207.7, RAC3, DCXR, DCXR-DT, AC132872.2, UTS2R, AC024361.1, LOC105371956, RNU7-25P, ENSG00000266149, GNAL, LOC100533852, CIDEA, ENSG00000280302, AP005264.1, CTAGE1, AC090206.1, GAREM1, LOC112268208, CCDC178, AC104985.2,
INO80C, ENSG00000267140, ENSG00000289891, LOC105372068, CELF4, EPG5, HAUS1, SKOR2, ENSG00000279629, LIPG, MAPK4, TCF4, ST8SIA3, NARS1, AC027097.2, GRP, HMSD, DSEL, DSEL-AS1, TIMM21, FBXO15, CYB5A, LOC107985177, RBFA, OR4G3P
